microRNA set: ACCGGGG
Species: Homo sapiens
Database: miEAA, miRBase Seed family mature

microRNAs (1):
hsa-miR-4655-5p
